L-arginine catabolic process
Homo sapiens, Gene Ontology annotations

The chemical reactions and pathways resulting in the breakdown of L-arginine.

Identifier: GO:0006527
Synonyms: arginine breakdown; arginine catabolism; arginine degradation
Parent terms: is a arginine metabolic process; is a amino acid catabolic process; is a proteinogenic amino acid catabolic process
Aspect: biological process
Evidence codes: IBA biological aspect of ancestor; IDA direct assay; IEA electronic annotation; IMP mutant phenotype; TAS traceable author statement

Genes annotated directly (7):
- NOS2 (nitric oxide synthase 2): involved in, IDA PMID:7504305; IBA; IEA
- AGMAT (agmatinase (putative)): involved in, IBA
- OAT (ornithine aminotransferase): involved in, IBA
- DDAH1 (dimethylarginine dimethylaminohydrolase 1): involved in, IDA (occurs in pulmonary artery endothelial cell; part of cellular response to hypoxia) PMID:24895913
- ARG1 (arginase 1): involved in, IMP PMID:22959135; TAS PMID:3540966
- NOS3 (nitric oxide synthase 3): involved in, IDA PMID:1378832; IDA PMID:7488039; IBA
- NOS1 (nitric oxide synthase 1): involved in, TAS PMID:7545544; IBA
